PID_FGF_PATHWAY
Rattus norvegicus, MSigDB C2, Enrichment Map gene sets

Note: members projected from human orthologs

Genes (51):
Akt1, Bglap, Camk2a, Cbl, Cdh1, Cdh2, Ctnnd1, Cttn, Fgf1, Fgf17, Fgf19, Fgf2, Fgf23, Fgf4, Fgf6, Fgf8, Fgf9, Fgfr1, Fgfr2, Fgfr3, Fgfr4, Fos, Frs2, Gab1, Grb2,
Hgf, Il17rd, Jun, Mapk1, Mapk3, Met, Mmp9, Ncam1, Pak4, Pdpk1, Pik3r1, Plau, Plcg1, Ptk2b, Ptpn11, Rps6ka1, Runx2, Sdc2, Shc1, Sos1, Spp1, Spry2, Src, Ssh1, Stat1,
Stat5b
